Organism: Homo sapiens
Source: Harmonizome dataset Pathway Commons Protein-Protein Interactions
Set type: interacting protein
Association: protein-protein associations from low-throughput or high-throughput protein-protein interaction data
Measurement: association by data aggregation

Genes (6):
- CDK5 (cyclin dependent kinase 5)
- NAP1L1 (nucleosome assembly protein 1 like 1)
- NRF1 (nuclear respiratory factor 1)
- PKM (pyruvate kinase M1/2)
- PPP1R16A (protein phosphatase 1 regulatory subunit 16A)
- UBC (ubiquitin C)

Gene list: FSD1
fibronectin type III and SPRY domain containing 1. This gene encodes a centrosome associated protein that is characterized by an N-terminal coiled-coil region downstream of B-box (BBC) domain, a central fibronectin type III domain, and a C-terminal repeats in splA and RyR (SPRY) domain. The encoded protein associates with a subset of microtubules and may be involved in the stability and organization of microtubules during cytokinesis. [provided by RefSeq, Apr 2009] (NCBI Entrez Gene Database, 79187)
Link: http://www.ncbi.nlm.nih.gov/gene/79187
